GO term: plus-end kinesin complex
Species: Macaca mulatta
Database: Gene Ontology annotations
Description: Any complex that includes a dimer of molecules from the kinesin superfamily and any associated proteins, and moves towards the plus end of a microtubule.
Identifier: GO:0005873
Parent terms: is a kinesin complex
Aspect: cellular component
Evidence codes: IEA electronic annotation

Genes annotated directly (1):
- BORCS5 (BLOC-1 related complex subunit 5): colocalizes with, IEA
